GO term: peptide pheromone export by transmembrane transport
Species: Candida parapsilosis CDC317
Database: Gene Ontology annotations
Description: The directed movement of a peptide pheromone across a membrane and out of a cell.
Identifier: GO:0090539
Synonyms: peptide pheromone export by membrane transport
Parent terms: is a peptide pheromone export; is a export across plasma membrane
Aspect: biological process
Evidence codes: IEA electronic annotation

Genes annotated directly (1):
- HST6 (ATP-binding cassette alpha-factor transporter): acts upstream of or within, IEA
